Organism: Homo sapiens
Source: DSigDB
Evidence: kinase inhibitor profiling, Kinome Scan panel

Targets (64):
- MAP3K12 (mitogen-activated protein kinase kinase kinase 12): Kd 670.0 nM
- SRPK1 (SRSF protein kinase 1): Kd 41.0 nM
- DDR1 (discoidin domain receptor tyrosine kinase 1): Kd 70.0 nM
- CDK4 (cyclin dependent kinase 4): Kd 380.0 nM
- TAOK1 (TAO kinase 1): Kd 460.0 nM
- RET (ret proto-oncogene): Kd 510.0 nM; Kd 690.0 nM; Kd 460.0 nM; Kd 580.0 nM
- AAK1 (AP2 associated kinase 1): Kd 320.0 nM
- PLK4 (polo like kinase 4): Kd 410.0 nM
- JAK3 (Janus kinase 3): Kd 470.0 nM
- RIOK3 (RIO kinase 3): Kd 390.0 nM
- CSF1R (colony stimulating factor 1 receptor): Kd 700.0 nM
- AXL (AXL receptor tyrosine kinase): Kd 110.0 nM
- JAK2 (Janus kinase 2): Kd 430.0 nM
- NTRK3 (neurotrophic receptor tyrosine kinase 3): Kd 930.0 nM
- SRPK2 (SRSF protein kinase 2): Kd 500.0 nM
- NTRK2 (neurotrophic receptor tyrosine kinase 2): Kd 800.0 nM
- CILK1 (ciliogenesis associated kinase 1): Kd 400.0 nM
- PRKAA1 (protein kinase AMP-activated catalytic subunit alpha 1): Kd 310.0 nM
- HIPK3 (homeodomain interacting protein kinase 3): Kd 63.0 nM
- DCLK2 (doublecortin like kinase 2): Kd 990.0 nM
- LCK (LCK proto-oncogene, Src family tyrosine kinase): Kd 320.0 nM
- NUAK1 (NUAK family kinase 1): Kd 620.0 nM
- TAOK3 (TAO kinase 3): Kd 43.0 nM
- STK33 (serine/threonine kinase 33): Kd 840.0 nM
- PTK2B (protein tyrosine kinase 2 beta): Kd 910.0 nM
- KIT (KIT proto-oncogene, receptor tyrosine kinase): Kd 590.0 nM
- CDK15 (cyclin dependent kinase 15): Kd 510.0 nM
- MAP4K4 (mitogen-activated protein kinase kinase kinase kinase 4): Kd 280.0 nM
- TBK1 (TANK binding kinase 1): Kd 970.0 nM
- CSNK1E (casein kinase 1 epsilon): Kd 860.0 nM
- SLK (STE20 like kinase): Kd 350.0 nM
- NEK2 (NIMA related kinase 2): Kd 600.0 nM
- MAP2K2 (mitogen-activated protein kinase kinase 2): Kd 980.0 nM
- IRAK3 (interleukin 1 receptor associated kinase 3): Kd 610.0 nM
- IKBKE (inhibitor of nuclear factor kappa B kinase subunit epsilon): Kd 700.0 nM
- CLK2 (CDC like kinase 2): Kd 410.0 nM
- NTRK1 (neurotrophic receptor tyrosine kinase 1): Kd 320.0 nM
- CLK1 (CDC like kinase 1): Kd 730.0 nM
- CDK17 (cyclin dependent kinase 17): Kd 880.0 nM
- NUAK2 (NUAK family kinase 2): Kd 910.0 nM
- MAP4K5 (mitogen-activated protein kinase kinase kinase kinase 5): Kd 79.0 nM
- PIP5K1A (phosphatidylinositol-4-phosphate 5-kinase type 1 alpha): Kd 280.0 nM
- CAMKK2 (calcium/calmodulin dependent protein kinase kinase 2): Kd 73.0 nM
- MAK (male germ cell associated kinase): Kd 890.0 nM
- ABL1 (ABL proto-oncogene 1, non-receptor tyrosine kinase): Kd 770.0 nM
- MINK1 (misshapen like kinase 1): Kd 250.0 nM
- MYLK2 (myosin light chain kinase 2): Kd 960.0 nM
- HIPK1 (homeodomain interacting protein kinase 1): Kd 93.0 nM
- STK10 (serine/threonine kinase 10): Kd 290.0 nM
- HIPK2 (homeodomain interacting protein kinase 2): Kd 120.0 nM
- MET (MET proto-oncogene, receptor tyrosine kinase): Kd 0.83 nM; Kd 0.64 nM; Kd 0.27 nM
- CAMKK1 (calcium/calmodulin dependent protein kinase kinase 1): Kd 64.0 nM
- GRK7 (G protein-coupled receptor kinase 7): Kd 61.0 nM
- FLT3 (fms related receptor tyrosine kinase 3): Kd 58.0 nM; Kd 96.0 nM; Kd 470.0 nM; Kd 140.0 nM
- AURKC (aurora kinase C): Kd 300.0 nM
- MAP3K19 (mitogen-activated protein kinase kinase kinase 19): Kd 78.0 nM
- MAP4K1 (mitogen-activated protein kinase kinase kinase kinase 1): Kd 150.0 nM
- CDK7 (cyclin dependent kinase 7): Kd 130.0 nM
- PRKAA2 (protein kinase AMP-activated catalytic subunit alpha 2): Kd 770.0 nM
- RIOK1 (RIO kinase 1): Kd 470.0 nM
- TNIK (TRAF2 and NCK interacting kinase): Kd 310.0 nM
- GRK4 (G protein-coupled receptor kinase 4): Kd 420.0 nM
- BMP2K (BMP2 inducible kinase): Kd 47.0 nM
- MAP4K3 (mitogen-activated protein kinase kinase kinase kinase 3): Kd 490.0 nM

Compound: PHA-665752
